Organism: Homo sapiens
Source: ChEA3 tissue library, muscle
Content: genes co-expressed with the factor in samples of this tissue

Co-expressed genes (300):
PROX1, FILIP1, XPO4, CTNNA3, QKI, ATP2A2, CPEB4, ABHD18, HIPK3, GAB1, MYOZ2, ATE1, PANK1, AKAP6, KLHL24, TNIK, MITF, TMEM65, CLASP1, PPP1R9A, VEZT, USP28, PCM1, DYRK1A, RMND5A,
ACVR2B, DMD, KIAA0232, MYOM1, PDLIM5, RNF115, ANK2, ELF2, OXNAD1, SMYD1, SP4, MYLK3, ERBB4, CLASP2, GREB1, GARNL3, LNPEP, PLCL2, MRPS30, DZIP3, HELZ, PRKAA2, GREB1L, PWWP3B, MPPED2,
HERC1, PTPN4, YPEL2, HOMER1, AC013461.1, VPS8, KANSL1L, TTBK2, AMY2B, FRY, ABLIM1, PPARGC1A, KIF21A, TMEM245, PCCA, RCAN2, DENND1B, NAA25, BMPR1A, ZNF780B, NHLRC2, YAF2, TUT4, ZNF385B, PPP2R5A,
DBT, MTPAP, ZNF253, TDRD3, HDAC9, KALRN, RAPGEF2, LRRTM3, ATF7IP, TTN, RASGRP3, RALGAPA1, USP47, NCOA2, TCP11L2, NPY6RP, UBE3A, LRP1B, ZNF844, TOGARAM1, REV1, ST3GAL6, ARID2, JAK2, TBC1D8,
ANO5, PIAS2, ZNF33A, MEF2A, RP11-93L14.1, ATP8A1, PPARA, ATP1B1, BRD10, FREM2, PDE4DIP, PTCD3, USP13, TNKS2, VWA8, LNX2, ZNF808, AGTPBP1, PPP2R3A, SLC20A2, SLC35F1, SCHIP1, ZDBF2, UGP2, UBR3,
GAS2, RP11-849F2.7, RALGPS1, USF3, TET2, ADRB2, LIFR, RNPC3, DOP1A, SSBP2, DENND5B, KIF13A, PPARGC1B, MTUS1, KIF1B, RAB21, CHD7, PDE7A, LMTK2, SSH2, DPF3, RBM24, STARD7, FITM2, PPM1L,
BTF3L4P4, SLCO5A1, VPS13A, PEX1, STOX2, XPNPEP3, MRTFB, BTRC, E2F8, PPP1R1C, MED12L, ARK2N, BACH2, ZNF776, FAM135A, OPA1, DYRK2, RRAGD, LCOR, RHOT1, RP11-213G2.3, TFDP2, CEP350, ZNF606, SNX27,
TLCD4, MARK1, DUSP16, PTGR3, KDM3B, GARRE1, MAP2K6, RICTOR, HDIP1, ZFPM2, SFMBT2, ALDH6A1, MTR, SCAF8, NDUFS1, POU2F1, AGO4, KIAA1958, PIAS1, RP11-33B1.1, USP24, MYOM3, UBN2, CCDC150P1, ENPEP,
FSD1L, SMPX, EMSY, TMEM131L, MED13, EPS15, EXOC6, N4BP2L2, CCDC141, PRKCH, ICE2, LDB3, PRSS42P, B3GALNT2, ZNF772, CH17-472G23.4, SPPL2A, CLPX, LARP4, HECTD1, KRABD2, ERMP1, GUCY1A2, CELF1, ABCB4,
ZNF91, ATP5F1A, DDI2, AC006978.6, SMAD4, ALPK2, ZNF704, USP54, AKAP9, FBXO40, ATAD2B, BPTF, UBXN2B, RP11-383J24.2, NEU3, BAZ2B, ZBTB44, BCO2, METTL25, HOGA1, MYO18B, BLTP1, CAMK2D, ALPK3, CDKAL1,
ZKSCAN2, HECTD4, PCMTD1, MYOM2, RP11-415D17.1, SLMAP, PATJ, ZC3H6, OTUD4, STRBP, USP46, PARD3, PEX13, WDR7, MPDZ, BEST3, USP15, TNNC1, FBXO21, ABCC9, PBX1, AGBL1, ZBTB37, ZNF875, RNF150,
ZXDC, FOXJ3, SOX6, SVIL, INSR, MYO9A, PZP, HFM1, MARCHF6, ENTREP1, PCDHGB8P, PPP1R12B, LARP4P, SCAPER, GPBP1L1, SYNE2, BRWD1, DLG2, AP5M1, SLC60A2, EPB41L4A, EGF, UBR2, TOMM70, NNT

Transcription factor: ESRRG (estrogen related receptor gamma)
